abnormal aorta morphology
Mus musculus, Mouse Genome Informatics, Mammalian Phenotype annotations of single-gene genotypes

any structural anomaly of the main trunk of the systemic arterial system that originates from the base of the left ventricle of the heart and extends to the abdomen at the point where it branches into the common iliac arteries

Identifier: MP:0000272
Synonyms: abnormal aortae morphology
Parent terms: is a abnormal systemic artery morphology
Child terms with annotated genes: aortic hypertrophy (6); abnormal aortic weight (1); aorta coarctation (16); aortic dissection (9); abnormal aorta wall morphology (53); abnormal descending aorta morphology (12); aortopulmonary window (2); aorta stenosis (20); abnormal thoracic aorta morphology (189); calcified aorta (7); aorta hypoplasia (10); interrupted aorta (54); dilated aorta (29); aorta pulmonary collateral arteries (7)

Genes whose perturbation gives this phenotype (37):
- Acta2 (actin alpha 2, smooth muscle, aorta): Acta2<tm1Rjs>/Acta2<tm1Rjs> PMID:11053242
- Acvrl1 (activin A receptor, type II-like 1): Acvrl1<tm1Dgen>/Acvrl1<tm1Dgen> PMID:22783020
- Atp7a (ATPase, copper transporting, alpha polypeptide): Atp7a<Mo-blo>/Y PMID:3385878; Atp7a<Mo-vbr>/Y PMID:4808708; Atp7a<Mo-blo>/Atp7a<+> PMID:1115218
- Bmp5 (bone morphogenetic protein 5): Bmp5<se>/Bmp5<se> PMID:5692092
- Braf (B-Raf proto-oncogene, serine/threonine kinase): Braf<tm1Zim>/Braf<tm1Zim> PMID:9207797
- Col5a1 (collagen, type V, alpha 1): Col5a1<tm1Rjw>/Col5a1<+> PMID:16492673
- Edn1 (endothelin 1): Edn1<tm1Utj>/Edn1<tm1Utj> PMID:7615798
- Efemp2 (epidermal growth factor-containing fibulin-like extracellular matrix protein 2): Efemp2<tm1Dgen>/Efemp2<tm1Dgen> PMID:16478991; Efemp2<tm1.2Tynk>/Efemp2<tm1.2Tynk> PMID:19855011
- Egfr (epidermal growth factor receptor): Egfr<wa2>/Egfr<wa2> PMID:25997932
- Enpp1 (ectonucleotide pyrophosphatase/phosphodiesterase 1): Enpp1<asj>/Enpp1<asj> PMID:23798568
- Fbln5 (fibulin 5): Fbln5<tm1Eno>/Fbln5<tm1Eno> PMID:11805834; Fbln5<tm1Krc>/Fbln5<tm1Krc> PMID:11805835
- Fbn1 (fibrillin 1): Fbn1<tm1Rmz>/Fbn1<tm1Rmz> PMID:9326947; Fbn1<tm2Rmz>/Fbn1<tm2Rmz> PMID:10097121
- Fgf15 (fibroblast growth factor 15): Fgf15<tm1Sms>/Fgf15<tm1Sms> PMID:15789410
- Foxe3 (forkhead box E3): Foxe3<tm1Mjam>/Foxe3<tm1Mjam> PMID:26854927
- Hectd1 (HECT domain E3 ubiquitin protein ligase 1): Hectd1<b2b327Clo>/Hectd1<b2b327Clo>
- Hspb6 (heat shock protein family B (small) member 6): Hspb6<em1Cya>/Hspb6<em1Cya> PMID:38237739
- Kcnj8 (potassium inwardly-rectifying channel, subfamily J, member 8): Kcnj8<em1Nich>/Kcnj8<+> PMID:30089727
- Klf15 (Kruppel-like transcription factor 15): Klf15<tm1Jain>/Klf15<tm1Jain> PMID:20375365
- Lepr (leptin receptor): Lepr<db>/Lepr<db> PMID:32233916
- Lpin1 (lipin 1): Lpin1<fld>/Lpin1<fld> PMID:10884287
- Ltbp4 (latent transforming growth factor beta binding protein 4): Ltbp4<Gt(U3Cre)1Vmel>/Ltbp4<Gt(U3Cre)1Vmel> PMID:25713297; Ltbp4<Gt(E301B04)Wrst>/Ltbp4<Gt(E301B04)Wrst> PMID:25713297
- Mib1 (MIB E3 ubiquitin protein ligase 1): Mib1<tm1Kong>/Mib1<tm1Kong> PMID:18505817
- Mirc33: Mirc33<tm1.1Wtsi>/Mirc33<tm1.1Wtsi> PMID:30346946
- Mus81 (MUS81 structure-specific endonuclease subunit): Mus81<tm1Esse>/Mus81<tm1Esse> PMID:17293478; Mus81<tm1Esse>/Mus81<+> PMID:25255451; Mus81<tm1Esse>/Mus81<tm1Esse> PMID:25255451
- Nox1 (NADPH oxidase 1): Nox1<tm1Kkr>/Y PMID:16386251
- Pitx2 (paired-like homeodomain transcription factor 2): Pitx2<tm1Hmd>/Pitx2<tm1Hmd> PMID:16835440
- Poldip2 (polymerase (DNA-directed), delta interacting protein 2): Poldip2<Gt(IST12080D9)Tigm>/Poldip2<+> PMID:23825363
- Ptk2 (PTK2 protein tyrosine kinase 2): Ptk2<tm1Imeg>/Ptk2<tm1Imeg> PMID:7478517
- Rgs5 (regulator of G-protein signaling 5): Rgs5<tm1Jhk>/Rgs5<tm1Jhk> PMID:18268011
- Ripply3 (ripply transcriptional repressor 3): Ripply3<tm1Sjt>/Ripply3<tm1Sjt> PMID:21177346
- S1pr1 (sphingosine-1-phosphate receptor 1): S1pr1<tm1Rlp>/S1pr1<tm1Rlp> PMID:22975327
- Smad6 (SMAD family member 6): Smad6<tm1Glvn>/Smad6<tm1Glvn> PMID:10655064
- Tab1 (TGF-beta activated kinase 1/MAP3K7 binding protein 1): Tab1<tm1Geny>/Tab1<tm1Geny> PMID:12464436
- Tgfb2 (transforming growth factor, beta 2): Tgfb2<tm1Doe>/Tgfb2<tm1Doe> PMID:11390347
- Thsd4 (thrombospondin, type I, domain containing 4): Thsd4<tm1.2Lysa>/Thsd4<+> PMID:32855533
- Timp3 (tissue inhibitor of metalloproteinase 3): Timp3<tm1Osya>/Timp3<tm1Osya> PMID:23144462
- Tmem100 (transmembrane protein 100): Tmem100<tm1.1Ysai>/Tmem100<tm1.1Ysai> PMID:22783020

Further genes annotated to more specific terms (251):
Abcc9, Acadm, Actn2, Adam19, Adamts3, Aldh1a2, Amn, Ank, Ap2b1, Apoe, Arhgap18, Asb7, Atmin, Atp11a, Atp2a2, b2b1117Clo, b2b1163Clo, b2b1200Clo, b2b1249Clo, b2b1298Clo, b2b134Clo, b2b1430Clo, b2b1432Clo, b2b145Clo, b2b1519Clo,
b2b1580Clo, b2b1594Clo, b2b1625Clo, b2b1700Clo, b2b1709Clo, b2b1801.2Clo, b2b1801Clo, b2b1827Clo, b2b191Clo, b2b1941Clo, b2b1963Clo, b2b2012.2Clo, b2b2012Clo, b2b2025.2Clo, b2b2025Clo, b2b2101Clo, b2b2110.1Clo, b2b2110Clo, b2b2140Clo, b2b2289Clo, b2b2350Clo, b2b243.1Clo, b2b243Clo, b2b251Clo, b2b2588Clo,
b2b2696.2Clo, b2b2736.2Clo, b2b2736Clo, b2b2738Clo, b2b2739Clo, b2b2821Clo, b2b2966Clo, b2b3183Clo, b2b370.1Clo, b2b370Clo, b2b383Clo, b2b386.2Clo, b2b464Clo, b2b520Clo, b2b635Clo, b2b940Clo, b2b954Clo, b2b972Clo, b2b977Clo, B9d2, Baz1b, Bmpr2, Brd2, Ccdc39, Ccm2,
Cfap45, Cfc1, Chd7, Chrd, Chtop, Cited2, Cmip, Col1a1, Col3a1, Col4a2, Cpe, Cplane1, Crim1, Crkl, Csf2, Cul3, Cxcl16, Cxcr4, Cybb, Cyp2c23, Daw1, Ddr1, Del(16Dgcr2-Hira)1Rak, Des, Dhx35,
Dll1, Dll4, Dnaaf11, Dnaaf3, Dnah11, Dnah5, Dnai1, Dnajb11, Dnm2, Drc1, Dync2h1, Dynll1, Ece1, Ednra, Eln, Emilin1, Ephb4, Ermp1, Eya1, Fbln1, Fkbp10, Flna, Fnip1, Foxc1, Foxc2,
Foxh1, Foxj1, Foxm1, Frem2, Fuz, Galnt1, Galnt3, Gata3, Gata4, Gata5, Gbx2, Gja5, Gla, Gm5148, gpg2, Gulo, H13, Hbegf, Hdp1, Hey2, Hoxa1, Hoxa3, Hras, Hspg2, Idua,
Ift140, Ift27, Invs, Jun, Kat6a, Kif15, Kif7, Kl, Klf2, Klf3, Klf5, Klrb1, Krit1, Lama5, Lefty1, Lmna, Lox, Lrp2, Lsm1, Ltap1, Ltbp1, Matr3, Mecom, Megf8, Mgp,
Mgrn1, Micu2, Mirc32, Mks1, Morc2a, Mrtfb, Myo9a, Ndst1, Nodal, Npr1, Nprl3, Nrp1, Nsun2, Odad2, Patz1, Pax3, Pax9, Paxip1, Pcdha9, Pcsk5, Pdgfb, Pdgfrb, Pdzk1, Pepd, Pigv,
Pkd1, Plod1, Plxnd1, Prdm1, Prmt7, Prrc2b, Prrx1, Psme4, Psph, Ptgis, Qsox1, Rala, Ramp2, Rere, Rgs2, Rpgrip1l, Rxra, Sap130, Sdc2, Sec24b, Sema3c, Setd5, Slc2a10, Slit2, Smg9,
Smyd3, Spart, Ssr2, Sufu, Tbc1d32, Tbx1, Tcf7l2, Tfap2a, tga, Tgfbr1, Tgfbr2, Timp1, Tll1, Tmbim1, Tmem67, Tnf, Tulp4, urehr1, Vangl2, Vav2, Vav3, Vegfa, Wdr27, Xrcc5, Zic2,
Zic3
